# GO0031435 mitogen activated protein kinase kinase kinase binding

Organism: Homo sapiens
Source: miEAA, miRWalk GO mature

microRNAs (40):
hsa-let-7b-5p, hsa-miR-1-3p, hsa-miR-101-3p, hsa-miR-103a-3p, hsa-miR-106b-5p, hsa-miR-124-3p, hsa-miR-125a-5p, hsa-miR-128-3p, hsa-miR-137-3p, hsa-miR-146a-5p, hsa-miR-146b-5p, hsa-miR-16-5p, hsa-miR-17-5p, hsa-miR-181a-5p, hsa-miR-185-5p, hsa-miR-18a-3p, hsa-miR-191-3p, hsa-miR-195-5p, hsa-miR-199a-5p, hsa-miR-19b-3p, hsa-miR-216a-5p, hsa-miR-224-5p, hsa-miR-29a-3p, hsa-miR-29b-3p, hsa-miR-29c-3p,
hsa-miR-30c-5p, hsa-miR-320a-3p, hsa-miR-330-3p, hsa-miR-338-3p, hsa-miR-342-3p, hsa-miR-346, hsa-miR-34a-5p, hsa-miR-375-3p, hsa-miR-424-5p, hsa-miR-454-3p, hsa-miR-484, hsa-miR-497-5p, hsa-miR-608, hsa-miR-615-3p, hsa-miR-93-3p
